Organism: Homo sapiens
Source: RegNetwork

Targets (2):
- INS (insulin)
- SUFU (SUFU negative regulator of hedgehog signaling)

Regulator: GLIS3 (GLIS family zinc finger 3)
